STK4 (serine/threonine kinase 4)
Homo sapiens, KEA3, BioGRID 2021 library

Content: binding partners from BioGRID

Interacting proteins (85):
MAP1B, KIF2A, H2BC21, RASSF3, TP53, DAXX, ABL1, DDIT4L, MAP1S, ATG16L1, SAV1, RASSF2, MOB1A, FGFR1OP2, KIF2B, MOB1B, MAP1LC3A, IL2RG, THAP12, ELAVL1, MAP1LC3B, STRIP1, H2AX, ERC1, AURKB,
RASSF6, NEDD4, AKT1, VAPB, RASSF1, MYC, HDAC6, ZNF133, VAPA, SH3GLB2, FOXO3, ANXA1, TAOK1, TRAF6, AGRN, BTRC, EGLN3, CDK3, PLEKHA4, KIF14, RASSF5, CUL7, STK3, LAMTOR5, STRN4,
DYRK2, SLX4IP, PICK1, STRN, FBXW11, STK4, CUL5, RAB8A, SLMAP, LATS2, SNX5, MOB4, RASSF4, CTTNBP2NL, HSPA8, SIRT1, AMOT, KIF3B, MARK2, CEP43, RNF31, KIF2C, XPO1, CASP3, ZNF695,
ADCYAP1, CNKSR1, S100A13, KIF3C, XPO6, KEAP1, SGMS1, AKAP12, STRN3, CDC37
